Poisoning
Homo sapiens, Rat Genome Database disease ontology annotations

A condition or physical state produced by the ingestion, injection, inhalation of or exposure to a deleterious agent.

Identifier: DOID:9000046
Synonyms: Poisonings
Parent terms: is a Chemically-Induced Disorders
Child terms with annotated genes: toxic encephalopathy (216); substance-induced psychosis (99); Manganese Poisoning (16); Fluoride Poisoning (6); Heavy Metal Toxicity (2); Cadmium Poisoning (12); Bites and Stings (1); Plant Poisoning (3); Mercury Poisoning (8); Gas Poisoning (5); Carbon Tetrachloride Poisoning (12); Water Intoxication (2); Organophosphate Poisoning (5); Foodborne Diseases (3); Chemical and Drug Induced Liver Injury (507); Arsenic Poisoning (71); Lead Poisoning (13)
Further genes annotated only to more specific terms: 743
Evidence codes: EXP inferred from experiment; IDA direct assay; ISO sequence orthology

Genes annotated directly (17):
- ABCB1 (ATP binding cassette subfamily B member 1): EXP from CTD PMID:23562926
- ACHE (acetylcholinesterase (Yt blood group)): EXP from CTD PMID:17098105; ISO PMID:19453088
- ALB (albumin): EXP from CTD PMID:10511253
- BCHE (butyrylcholinesterase): EXP from CTD PMID:20176007
- CDKN2A (cyclin dependent kinase inhibitor 2A): EXP from CTD PMID:20044985
- CDKN2B (cyclin dependent kinase inhibitor 2B): EXP from CTD PMID:20044985
- CSF3 (colony stimulating factor 3): EXP from CTD PMID:15727166
- CST3 (cystatin C): EXP from CTD PMID:22525860
- CYP4F3 (cytochrome P450 family 4 subfamily F member 3): EXP from CTD PMID:20036648
- EPO (erythropoietin): EXP from CTD PMID:15727166
- GCG (glucagon): EXP from CTD PMID:7629900
- GSK3B (glycogen synthase kinase 3 beta): EXP from CTD PMID:22975441
- HAND1 (heart and neural crest derivatives expressed 1): EXP from CTD PMID:21964422
- IL1A (interleukin 1 alpha): treatment, IDA PMID:2258610; ISO PMID:1868253
- PRKDC (protein kinase, DNA-activated, catalytic subunit): EXP from CTD PMID:20036648
- SLC22A2 (solute carrier family 22 member 2): EXP from CTD PMID:22525860
- XIRP1 (xin actin binding repeat containing 1): EXP from CTD PMID:21964422
